Organism: Homo sapiens
Source: ChEA3 tissue library, adipose
Content: genes co-expressed with the factor in samples of this tissue

Co-expressed genes (300):
ANKRD36, CLN5, SETBP1, TBCK, TCP11L2, ARID1B, ARHGAP32, WDR7, PBRM1, DENND5B, ANKHD1, LPP, KATNAL1, MAP3K4, TUBGCP4, WAPL, RO60, ARMCX4, ZNF254, XRCC2, ANKRD36C, FBXO15, USP34, POTEC, ACSM2A,
SHPRH, CCDC30, TCAF2, ADAM32, PBX1, EPPIN, VPS13B, MTRFR, ERVW-1, CCDC169, COG5, TSC1, TPH2, SLFN12L, KCNV1, GADL1, BAZ2B, NOPCHAP1, RP11-536C10.3, PLPP2, MAST4, ZNF814, BDP1, RP11-124L9.2, RP11-484L7.2,
ALMS1, CHP2, RP11-9J18.1, ZNF471, MPV17L, MYLK3, TEX9, APAF1, CCDC122, C4BPB, RP11-386I23.1, AC008072.1, ZNF670-ZNF695, FCRL5, KMT2C, AKR1B15, CPLANE1, ANKRD36B, SNX13, RP1-76C18.1, AKAP9, RDH16, BRD10, ALG11, SPINK9,
KMT2A, CFAP69, ATP10B, GLB1L3, ZNF594, INTU, AGO3, ZNF264, PDE6A, EFHC1, HTN1, TMEM68, REL, NEMP2, CCDC144A, ZNF91, CCDC171, RP11-454F8.2, CTCFL, MBD5, INO80C, ANKRD20A19P, ZNF407, RP11-646I6.3, ZNF782,
ZFX, TIGD1, CTD-2554C21.2, LDLRAD4, TSPAN19, IGFL4, EFCAB6, SMG1, RP11-749H20.3, SERPINA10, TPK1, FNBP1, GAN, RP11-15J10.8, DDHD1, SMAD2, PATE4, KYNU, ASH1L, GALR1, UGT1A1, ANKFY1, SPATA6L, MAK, TTC34,
CHD9, PEAK1, MORC3, PLEKHA5, ACSM2B, LHFPL5, RP11-203I2.2, ABI2, NFIB, RPAP2, SFT2D2, EYS, NF1, PHF3, HTRA4, TUT4, UTRN, CSMD3, GTF2H2C, MYCBP2, ZNF562, ZNF141, POTEI, BOD1L1, ZNF493,
SPDYE16, USF3, KIAA2012, ZNF292, RP11-455G16.1, SYNE2, DIP2C-AS1, ZNF429, DPY19L2P2, LDHAL6CP, NRDE2, CYB5R4, AFF1, IQCF3, EFCAB5, MDM4, UNC80, CFL1P1, PRDM7, FGF13, CYP3A5, ASB3, CFAP251, NOTCH2NLA, CYP46A1,
ASB4, BPTF, HSD17B2, FBXL2, TRANK1, HERC4, LINC02898, GOLGB1, KIAA0825, SHISA9, RP11-274B21.1, TFPI, ANKRD45, REDIC1, CAPS2, ANKRD36BP2, CCSER1, WDPCP, ZSCAN30, MACF1, ZNF470, ZNF347, TBC1D32, PCM1, C12orf60,
ZNF708, FBXL20, ZKSCAN2, NFIA, HELZ, ANXA13, CCDC144BP, DLEU1, ODF2L, BEST3, ZC3H11D, CEACAM8, OPRM1, CCDC148, TMEM236, SRD5A1, NBPF9, CYB5R5, BLTP1, PUS7L, BRDT, TRAPPC3L, ZNF611, ZNF587, NIPBL,
ZNF208, KANSL1, ZNF480, FRK, PRRC2C, HECTD4, PGM5P2, C12orf56, CCDC125, ABCA6, ZFHX4, CNOT4, AP000769.1, KMT2E, DDX3P1, ADGRF1, VPS13C, UBR4, KDM5A, MBOAT1, CTD-2026D20.3, UBN2, CDC42BPA, RP11-10O17.1, B4GALNT2,
NEDD4, RPL29P33, FAM228B, ATF7IP, CEP350, RP11-603B24.1, NPAP1, RSF1, TPT1P9, SLC22A25, TECRL, SLC60A2, DNAH7, RBM14, MAGI2, ZNF675, CD200R1, SAMD14, PRICKLE3, RBM17P2, TULP4, LGSN, RP11-188C12.2, PGBD2, DST,
KLRD1, CCDC90B, RP11-551L14.4, SPTLC3, RBM28, PRKAG2, ZFP42, SZT2, AL023806.1, ATAD2B, NFAT5, ZNF667, SMG1P3, HTN3, EP300, RPP38, DMD, RLIMP1, PCDH9, ZNF585B, FMO5, HELB, PCDHGA8, OR11A1, ZNF442

Transcription factor: ZNF37A (zinc finger protein 37A)
